Organism: Rattus norvegicus
Source: Gene Ontology annotations
Aspect: biological process
Evidence codes: ISO sequence orthology

Genes annotated directly (1):
- Taf10 (TATA-box binding protein associated factor 10): involved in, ISO

GO term: SAGA complex assembly
The aggregation, arrangement and bonding together of a set of components to form a SAGA complex, a SAGA-type histone acetyltransferase complex that contains Spt8 (in budding yeast) or a homolog thereof.
Identifier: GO:0036285
Synonyms: SAGA complex formation
Parent terms: is a protein-containing complex assembly
